Organism: Bos taurus
Source: Gene Ontology annotations
Aspect: biological process
Evidence codes: ISS sequence or structural similarity

Genes annotated directly (1):
- GATA3 (GATA binding protein 3): involved in, ISS

Further genes annotated to more specific terms (2):
- STRA6 (signaling receptor and transporter of retinol STRA6)
- NIPBL (NIPBL cohesin loading factor)

GO term: uterus development
The reproductive developmental process whose specific outcome is the progression of the uterus over time, from its formation to the mature structure.
Identifier: GO:0060065
Parent terms: is a animal organ development; is a reproductive structure development
Child terms with annotated genes: uterus morphogenesis (2)
